microRNA set: activation of protein kinase A activity (GO:0034199)
Species: Homo sapiens
Database: miEAA, GO Annotations indirect mature

microRNAs (46):
- hsa-miR-548a-5p
- hsa-miR-548am-5p
- hsa-miR-6832-5p
- hsa-miR-548o-5p
- hsa-miR-548bb-5p
- hsa-miR-3529-5p
- hsa-miR-4451
- hsa-miR-1248
- hsa-miR-548ae-5p
- hsa-miR-548w
- hsa-miR-548d-5p
- hsa-miR-548aq-5p
- hsa-miR-548b-5p
- hsa-miR-522-3p
- hsa-miR-21-5p
- hsa-miR-4650-3p
- hsa-miR-578
- hsa-miR-192-5p
- hsa-miR-4804-3p
- hsa-miR-548i
- hsa-miR-224-3p
- hsa-miR-548j-5p
- hsa-miR-548au-5p
- hsa-miR-548ay-5p
- hsa-miR-548n
- hsa-miR-379-5p
- hsa-miR-548at-5p
- hsa-miR-548y
- hsa-miR-548c-5p
- hsa-miR-559
- hsa-miR-3123
- hsa-miR-548ak
- hsa-miR-4720-3p
- hsa-miR-3614-3p
- hsa-miR-548as-5p
- hsa-miR-183-5p
- hsa-miR-643
- hsa-miR-193b-3p
- hsa-miR-3925-5p
- hsa-miR-155-5p
- hsa-miR-548ab
- hsa-miR-548ad-5p
- hsa-miR-548ar-5p
- hsa-miR-548ap-5p
- hsa-miR-5197-5p
- hsa-miR-548h-5p
